Organism: Homo sapiens
Source: Harmonizome dataset DISEASES Text-mining Gene-Disease Association Evidence Scores
Set type: disease
Association: gene-disease associations from automated text-mining of biomedical literature
Measurement: association by text-mining

Genes (69):
MMD, ACTA2, RNF213, OR2T12, NF1, OR13J1, FGF2, ZMYM5, ECI2, LMTK1, TREX1, GUCY1A1, CMC4, PPP1R12A, PCMTD1, EDIL3, MIA3, CRABP1, PROS1, PCNT, TIMP2, GPS1, MTHFD1L, PSRC1, F5,
CARD14, EFNA3, RPTOR, CRLF1, AKR1D1, CAMK2A, SLC25A16, CTPS1, DCAF6, RAI1, COPS2, PNKD, XRCC6, MTHFR, KDR, ITGB2, ERCC6L, SERPINC1, MMP3, ZIC2, LIMK1, MMP9, PIGA, SGCE, SAMHD1,
RICTOR, PDGFRB, TGFB1, SIX3, HTN3, PROM1, PLAT, HLA-C, TIMP4, PTTG1, PPBP, CALCR, MMP2, IGF2R, ABCC6, CD34, PDGFB, ADAMTS13, VEGFA

Gene set: moyamoya disease
A cerebral arterial disease characterized by constriction of certain arteries at the base of the brain. Blood flow is blocked by the constriction and also by blood clots. (Human Disease Ontology, DOID_13099)
